Set: Ganglioside GD2 (d18:0/26:0)
Species: Homo sapiens
Database: Harmonizome dataset HMDB Metabolites of Enzymes
Link: http://www.hmdb.ca/metabolites/HMDB11850
Set type: metabolite
Association: protein-metabolite associations by manual literature curation
Measurement: association by literature curation

Genes (39):
- CPTP (ceramide-1-phosphate transfer protein)
- PIGP (phosphatidylinositol glycan anchor biosynthesis class P)
- CD1B (CD1b molecule)
- PIGA (phosphatidylinositol glycan anchor biosynthesis class A)
- GPAA1 (glycosylphosphatidylinositol anchor attachment 1)
- PIGW (phosphatidylinositol glycan anchor biosynthesis class W)
- PIGC (phosphatidylinositol glycan anchor biosynthesis class C)
- PIGN (phosphatidylinositol glycan anchor biosynthesis class N)
- PIGY (phosphatidylinositol glycan anchor biosynthesis class Y)
- PIGH (phosphatidylinositol glycan anchor biosynthesis class H)
- PIGO (phosphatidylinositol glycan anchor biosynthesis class O)
- NPC2 (NPC intracellular cholesterol transporter 2)
- GM2A (ganglioside GM2 activator)
- GLTP (glycolipid transfer protein)
- PIGB (phosphatidylinositol glycan anchor biosynthesis class B)
- PIGX (phosphatidylinositol glycan anchor biosynthesis class X)
- GBA2 (glucosylceramidase beta 2)
- PLEKHA8 (pleckstrin homology domain containing A8)
- PIGT (phosphatidylinositol glycan anchor biosynthesis class T)
- PIGK (phosphatidylinositol glycan anchor biosynthesis class K)
- PIGS (phosphatidylinositol glycan anchor biosynthesis class S)
- GLTPD2 (glycolipid transfer protein domain containing 2)
- CD1A (CD1a molecule)
- GBGT1 (globoside alpha-1,3-N-acetylgalactosaminyltransferase 1 (FORS blood group))
- B3GALT5 (beta-1,3-galactosyltransferase 5)
- CD1E (CD1e molecule)
- CD1D (CD1d molecule)
- PIGG (phosphatidylinositol glycan anchor biosynthesis class G (EMM blood group))
- PIGV (phosphatidylinositol glycan anchor biosynthesis class V)
- LBP (lipopolysaccharide binding protein)
- PIGU (phosphatidylinositol glycan anchor biosynthesis class U)
- PLEKHA8P1 (pleckstrin homology domain containing A8 pseudogene 1)
- CD1C (CD1c molecule)
- PIGL (phosphatidylinositol glycan anchor biosynthesis class L)
- PIGM (phosphatidylinositol glycan anchor biosynthesis class M)
- PIGQ (phosphatidylinositol glycan anchor biosynthesis class Q)
- PIGZ (phosphatidylinositol glycan anchor biosynthesis class Z (Gwada blood group))
- B3GNT5 (UDP-GlcNAc:betaGal beta-1,3-N-acetylglucosaminyltransferase 5)
- PIGF (phosphatidylinositol glycan anchor biosynthesis class F)
